# SPI1 (Spi-1 proto-oncogene)

Organism: Homo sapiens
Source: ChEA3 tissue library, all tissues
Content: genes co-expressed with the factor in samples of this tissue

Co-expressed genes (300):
HCK, OSCAR, ARRB2, NFAM1, LILRB3, LRRC25, WAS, APOBR, MYO1F, PILRA, VSIR, C5AR1, FMNL1, ITGAX, ADAM8, EFHD2, VASP, GPSM3, SIGLEC9, THEMIS2, NCF1, FPR1, NCF1B, CFP, ARAP1,
PLEKHO2, ABTB1, TCIRG1, GMIP, FGR, CEACAM3, TNFRSF1B, NCF2, NCF4, LILRA6, DOK3, CYTH4, SECTM1, NADK, RASGRP4, SIGLEC5, MMP25, PTAFR, HK3, NCF1C, CXCR1, CSF2RB, ALOX5, LAPTM5, ZDHHC18,
LILRB2, TLR2, RHOG, PIK3R5, PLCB2, TYMP, RIN3, SLC11A1, STXBP2, ADGRG3, TYROBP, IL17RA, GNAI2, SIRPB1, LSP1, AC018755.18, AP5B1, TNFRSF10C, PRKCD, LILRA2, TGFB1, SHKBP1, SIGLEC14, ADGRE5, SIRPB2,
HRH2, SMAP2, GLT1D1, R3HDM4, CYBA, DPEP2, FAM157A, SELPLG, CD14, PPP1R18, ARHGAP30, CD300LB, CXCR2, SLC15A3, CSF3R, HLA-B, ATG16L2, CORO1A, ARHGAP45, ICAM3, PSTPIP1, FRAT1, HCLS1, CCR1, LITAF,
ARHGAP27, P2RY13, LYN, SLC43A2, SH3BP1, EVI2B, GRK2, PPM1M, LILRA1, LGALS9, HLA-C, TLR8, RPS6KA1, ZYX, ARHGAP4, COTL1, ARHGAP9, FGD3, SLC12A9, MOB3A, SIPA1, PTPN6, SIRPA, PLBD1, FPR2,
NOD2, MAN2B1, MSRB1, STK40, IFITM2, NBEAL2, AOAH, HLA-E, FCGRT, ITGAM, GRN, C19orf38, TREML2, AQP9, TBXAS1, LILRA5, RGS14, ADGRE2, HLA-A, CTSS, TFEB, CLEC4E, YPEL3, UNC93B1, FFAR2,
PROK2, FKBP8, RELT, MYO9B, NINJ1, XPO6, CCDC88B, EHBP1L1, CD4, IFI30, APBB1IP, RARA, FCN1, TRAPPC14, CSK, BCL3, IL6R, TREM1, RNF166, GLIPR2, MPEG1, RP4-669L17.8, GRK6, S100A9, UNC13D,
SBNO2, ABCA7, FERMT3, IFNGR2, NLRC4, FCGR3A, NPL, MGAT1, DYSF, CORO7, PIK3CD, STX11, EMILIN2, ADGRE3, CCR3, PARVG, CHST15, ELF4, LRCH4, CPPED1, CEBPB, STAT6, VAV1, VNN2, BCL6,
LFNG, SLC46A2, TNFRSF14, AKNA, MYD88, FCGR3B, LCP1, LLNLF-173C4.2, CLEC7A, MNDA, FCER1G, PLEKHO1, APOBEC3A, JAML, CTDSP1, PHOSPHO1, CD68, RASSF2, MAP3K3, SEMA4A, ADA2, CTSZ, TMEM127, MXD1, ARHGAP25,
RAC2, RXRA, TLR9, CDC42SE1, RASSF5, TNFAIP2, CSF1R, S1PR4, CD53, PRMT2IP, MYO1G, GPBAR1, SAP25, TYK2, IL1R2, ARHGEF1, ZNF467, OGFR, ELL, TOM1, WIPF1, FUT7, PREX1, FRAT2, IMPDH1,
TNFRSF1A, LST1, TNFSF13, LRP10, C11orf21, FLOT2, IRF5, RP11-206L10.2, TMEM71, DENND3, PRAM1, AIF1, CD37, RNF149, CYTH1, CNPY3, IGSF6, ITM2B, MEFV, PSAP, ACSL1, CLEC12A, SELL, CYBC1, BST1,
FES, NCKAP1L, KDM6B, NLRP12, IRF1, ZNF710, NRROS, PADI4, ANKRD13D, RP11-34P13.15, RGS19, MBOAT7, SYK, CHST11, KCNQ1, DOK2, DHX34, IL10RA, C3AR1, CD1D, FCGR2C, RASGRP2, ADGRE1, MAP3K11, CYBB
